Organism: Homo sapiens
Source: TFLink, small- and large-scale evidence

Targets (1355):
AARSD1, ABAT, ABCA5, ABCB8, ABHD10, ABHD16A, ABHD17B, ABLIM2, ABR, ACAA1, ACACA, ACACB, ACIN1, ACLY, ACOX2, ACP3, ACP6, ACSF3, ACSS3, ACTC1, ACTR1A, ACTR5, ACVR2A, ACVR2B, ACYP2,
ADAM22, ADAMTS3, ADAP2, ADD1, ADGRD1, ADK, ADNP2, ADORA1, AEBP2, AFF1, AFF3, AGR2, AHSA1, AKAP11, AKAP9, AKTIP, ALDH1A2, ALDOA, ALG10, ALG1L2, ALOXE3, ALPK2, AMD1, AMOTL2, ANAPC10,
ANG, ANGEL2, ANKDD1B, ANKRA2, ANKRD11, ANKRD42, ANKRD50, ANKRD6, ANP32E, ANXA2R, ANXA6, AOPEP, AP1M1, AP2S1, AP3D1, AP3M1, AP3M2, AP3S1, AP3S2, AP4B1, APBB3, APOBEC2, APPBP2, APTX, AQP4,
ARAP1, AREG, ARHGAP1, ARHGAP24, ARHGAP25, ARHGAP32, ARHGEF28, ARHGEF3, ARHGEF37, ARIH1, ARL14, ARL14EP, ARL4A, ARL6IP5, ARMH1, ARMH2, ARMH3, ARMH4, ARPC2, ARRDC3, ARRDC4, ARV1, ASAH1, ASB2, ASF1B,
ASH2L, ASPH, ATG101, ATG12, ATG16L1, ATG2A, ATG4A, ATM, ATP13A4, ATP1A1, ATP1B3, ATP2B4, ATP5MC3, ATP5PF, ATP6V1A, ATP6V1D, ATP6V1G2, ATP6V1G2-DDX39B, ATPAF2, ATPSCKMT, ATXN2L, ATXN7L1, AXL, BACH1, BAHCC1,
BAMBI, BBOX1, BBS9, BCAR1, BCAR3, BCAS3, BCKDHA, BCL11A, BCL2L1, BCL9, BCO2, BCORL1, BICD1, BLTP1, BLZF1, BMAL1, BMP5, BNC2, BOD1, BPGM, BPNT1, BRCA1, BRD8, BRINP2, BRK1,
BSCL2, BUB1, BUD31, BZW2, C10orf90, C11orf21, C12orf76, C16orf95, C19orf38, C19orf48P, C1orf105, C1orf174, C1QTNF4, C2CD3, C2CD5, C4orf36, C8orf44, C9orf85, CA1, CA14, CAB39L, CACNA1C, CALCRL, CALM1, CALM2,
CALM3, CAMK2D, CAP1, CAPN15, CARF, CASD1, CASP8, CAST, CBLB, CBX5, CBY1, CCDC107, CCDC117, CCDC124, CCDC13, CCDC141, CCDC146, CCDC148, CCDC15, CCDC174, CCDC32, CCDC88C, CCN2, CCNB1IP1, CCNC,
CCT3, CCT5, CCT7, CD81, CDADC1, CDC26, CDC40, CDC42BPB, CDC42EP5, CDCA2, CDCA3, CDH17, CDHR3, CDIN1, CDK12, CDK5, CDK5RAP2, CDK6, CELSR1, CENPF, CENPU, CEP120, CEP170, CEP20, CEP44,
CEP57L1, CFAP107, CFAP57, CFAP68, CFDP1, CFL1, CHD1, CHD2, CHD3, CHEK1, CHEK2, CHPT1, CHRNB1, CHST7, CIDEB, CKS1B, CLCNKA, CLDN4, CLDN7, CLDND1, CLIC1, CLIP1, CLN5, CLN8, CLRN3,
CMSS1, CMTM7, CNIH4, CNOT1, CNOT12, CNPY4, COA1, COG5, COL14A1, COMMD10, COPS2, COPS4, COPS7A, COQ3, COQ5, COX16, COX6B1, COX7A2L, COXFA4, CPSF2, CPVL, CRACR2A, CREB1, CREB3L2, CREB3L4,
CREBL2, CRPPA, CRTC2, CRYBA2, CS, CSF1, CSNK1A1, CSNK1D, CSNK2A1, CTDSP1, CTIF, CTNNB1, CTNND1, CTSB, CUEDC2, CUTA, CWC15, CXXC4, CYB5B, CYB5D1, CYB5R1, CYCS, CYP27A1, CYSRT1, DAAM1,
DACT1, DACT2, DACT3, DAG1, DAGLB, DCAF11, DCAF6, DCAF8, DCLRE1B, DCTD, DCTN4, DDI2, DDX19B, DDX21, DDX6, DELE1, DERL1, DHRS11, DHX29, DHX38, DHX8, DISC1, DIXDC1, DLG4, DLG5,
DLGAP5, DMXL1, DNAAF6, DNAH10, DNAJA1, DNAJC8, DNM1L, DOCK2, DOCK5, DOCK9, DONSON, DPCD, DPP9, DPYSL3, DRC2, DRC8, DSP, DTHD1, DYNC1LI1, DYNC2I2, E2F3, EBAG9, EBNA1BP2, EDA2R, EDEM1,
EDNRA, EEF2, EFCAB14, EFCAB7, EFHB, EFR3B, EGF, EGLN2, EGR2, EHBP1, EHMT1, EIF2B4, EIF2B5, EIF2S1, EIF3F, EIF3K, EIF4A2, EIF4G2, EIF5A, EIF5B, ELMO1, ELOC, ELP2, EMC4, EMC7,
EME1, EML6, EMSY, ENC1, ENG, ENO3, EP400P1, EPAS1, EPC2, EPM2AIP1, EPOR, ERAP1, ERBB2, ERBB3, ERCC1, ERCC2, ERI2, ERICH1, ERP44, ESRRG, ESYT1, ETFBKMT, ETV4, EWSR1, EXOC4,
EXOC8, EXOSC5, EXTL2, FAHD1, FAM117A, FAM161B, FAM174B, FAM219B, FAM227A, FAM229B, FAM32A, FAM53C, FANCA, FASTK, FASTKD2, FBH1, FBLN1, FBXL20, FBXO16, FBXO24, FBXO38, FBXO8, FBXW11, FCHO2, FDXACB1,
FEM1A, FEM1B, FGFR1, FHIP1B, FILIP1, FIP1L1, FKBP10, FLAD1, FLVCR1, FNIP2, FOXJ2, FOXP1, FRAT1, FRG1, FRMD3, FRMD4B, FRYL, FSD2, FSTL4, FTO, FUZ, G3BP1, G3BP2, GAB3, GABARAP,
GABARAPL2, GABPB1, GALK2, GANAB, GANC, GARS1, GATA4, GATAD2A, GATAD2B, GBA1, GBE1, GC, GCNT2, GDAP1, GDF2, GDF9, GET3, GFI1B, GGA1, GID4, GIGYF2, GINM1, GIPC1, GIT1, GIT2,
GLCCI1, GLRX2, GLUD1, GNAI2, GNAL, GNAS, GNL1, GOLGB1, GOLM2, GORASP1, GPR108, GPR153, GPR183, GPR19, GPR39, GPR61, GPX6, GREB1L, GREP1, GRIP1, GRPEL2, GSDMD, GSK3A, GSPT1, GTF2H4,
GTPBP10, GUCD1, GUF1, GYG1, H3C1, H4C1, HACD2, HADHA, HAGH, HAPSTR1, HAVCR2, HBP1, HDAC4, HDAC8, HDGF, HEG1, HERC2, HIBADH, HIBCH, HIGD2A, HIRIP3, HMG20A, HMGCR, HNRNPC, HOMER2,
HOXB6, HRC, HROB, HS3ST5, HSCB, HSD17B10, HSPA1A, HSPA1B, HSPB1, HSPB7, HSPBP1, HSPD1, HSPE1, HSPE1-MOB4, HTR1A, HUS1, HYCC2, ID4, IDH3A, IFI27L2, IFNAR1, IFT140, IFT43, IFT74, IGFL4,
IL17RC, IL1R1, IL23R, IL9, IMP4, INHA, INKA2, INO80E, INSYN2B, INTS1, INTS4, INTS7, INVS, IQCE, IREB2, ITCH, ITFG2, ITGB3BP, ITGB5, ITGB6, ITPRID2, JCHAIN, JOSD2, JPT1, JPT2,
JUP, KAT5, KAT7, KBTBD2, KCNJ5-AS1, KCNQ1, KCTD9, KDM2A, KDM3A, KDM4D, KDM8, KHDC4, KHSRP, KIAA0319, KIAA0586, KIAA1671, KIF14, KIF18A, KIF20A, KIF26B, KIFAP3, KLF6, KLHL4, KNL1, KPNA6,
LARGE1, LARS1, LCMT2, LDB3, LDHB, LIMCH1, LIMS2, LIN28A, LNPK, LONP2, LRCH4, LRP2, LRRIQ3, LRTOMT, LSG1, LSM8, LTB4R2, LTBP2, LTBP4, LYL1, LYZL4, MACIR, MAGEL2, MAGI3, MALSU1,
MAP1S, MAP2K5, MAP3K12, MAP3K13, MAP4K1, MAP4K4, MAPDA, MAPK14, MARCHF1, MARCHF7, MARCOL, MARS1, MATR3, MBTD1, MBTPS1, MC4R, MCC, MCCC2, MCEE, MCEMP1, MCF2L, MCM3, MDH1B, MED24, MED4,
MED7, MED8, MEF2C, MEIS2, METTL15, METTL17, METTL3, MFF, MFSD11, MIB2, MICAL3, MICALL1, MIGA1, MIR9-1HG, MITF, MKKS, MLH1, MLIP, MLLT1, MMRN2, MON1B, MPC2, MPPE1, MPV17L2, MROH8,
MRPL11, MRPL13, MRPL18, MRPL24, MRPL27, MRPL3, MRPS12, MRPS14, MRPS16, MRPS27, MRPS30, MSH5, MSL2, MSS51, MTBP, MTCH1, MTF1, MTF2, MTFR1L, MTIF2, MTIF3, MTMR14, MTOR, MTREX, MUS81,
MYBPC1, MYBPHL, MYH6, MYH7B, MYL12A, MYL3, MYL4, MYLK3, MYNN, MYOM1, NAA38, NAA50, NAB1, NAPEPLD, NAPSA, NARS2, NBPF3, NCALD, NCAPD3, NCKAP1, NCKIPSD, NCOA4, NCOA5, NDRG1, NDUFA11,
NDUFA12, NDUFA13, NDUFAF1, NDUFB1, NDUFB3, NEBL, NECTIN3, NEMP1, NEU1, NF2, NFKBIB, NFKBIL1, NFKBIZ, NFRKB, NGDN, NHSL1, NIPAL1, NIPBL, NKAPD1, NKIRAS1, NLGN1, NME5, NME7, NMRAL1, NNMT,
NOCT, NOD1, NOL4L, NOP16, NOS3, NPAT, NPPA, NPPB, NR2F2, NR4A3, NRDC, NRL, NRXN1, NUDCD3, NUDT4, NUDT4B, NUFIP2, NUMA1, NUMB, NUP153, NUP155, NUP205, NUP42, NUP62CL, NUP88,
NXN, NXT2, OBSL1, ODAD4, ONECUT1, ORAI3, ORC1, ORMDL1, OSBPL10, OSGEPL1, OTUD3, OXA1L, OXSR1, P2RX6, P3H2, P3H4, P4HB, PABPC4, PAFAH2, PALLD, PALM2AKAP2, PANK1, PANK3, PARP1, PARP2,
PARVA, PAX6, PAXBP1, PBX1, PCBD2, PCMTD1, PCNX4, PCYT1B, PDAP1, PDCD4, PDCD7, PDE12, PDE4C, PDE4D, PDE7B, PDE9A, PDGFRA, PDLIM1, PDPN, PDZRN3, PEAK1, PELI3, PEX19, PFKFB2, PFKP,
PGAP3, PGBD4, PGBD5, PGR, PHACTR4, PHB1, PHF12, PHIP, PHLDB1, PIGP, PIH1D1, PIH1D2, PIK3AP1, PIK3C2A, PIK3R1, PIM1, PIPOX, PITHD1, PITPNA, PKN3, PKP4, PLA2G6, PLBD1, PLCG2, PLD1,
PLEC, PLEKHA1, PLEKHA7, PLEKHS1, PLIN2, PLK3, PLOD2, PLSCR1, PLXDC1, PMS1, PMVK, PNN, POLDIP3, POLE3, POLL, POLR1A, POLR1G, POLR2A, POPDC2, POU6F2, PPCDC, PPFIA1, PPFIA3, PPFIBP2, PPIL2,
PPME1, PPP1R12B, PPP1R13L, PPP1R35, PPP2R2B, PPP2R5B, PPP6R3, PPRC1, PRADC1, PRCC, PRKACA, PRKAR1A, PRKCI, PRMT5, PRPF31, PRPF38A, PRPF4, PRPSAP1, PRR11, PRR14, PRR3, PRSS23, PSD3, PSEN2, PSKH2,
PSMA3, PSMA6, PSMB5, PSMC1, PSMC3, PSMD1, PSMD10, PSMD8, PTCD3, PTCH1, PTK2, PTK2B, PTP4A3, PUS10, PWWP2A, PWWP3A, PYGM, R3HDM1, RAB28, RAB5A, RABGGTB, RACGAP1, RACK1, RAD18, RAI14,
RALGAPB, RAMAC, RANBP10, RAPGEF4, RARB, RASAL2, RBBP5, RBCK1, RBM24, RBM26, RBM39, RBM41, RCC1, RDH10, RERE, REXO5, RFT1, RGMB, RGS10, RGS5, RGS8, RHBDD3, RHEX, RHOBTB2, RHOC,
RILP, RIOK2, RIPK2, RNASE4, RNASEH2C, RNF103, RNF125, RNF145, RNF157, RNF167, RNF186, RNF187, RNF220, RNF43, RPAIN, RPE, RPF1, RPL15, RPL17, RPL17-C18orf32, RPL18A, RPL21, RPL22, RPL22L1, RPL23A,
RPL27, RPL37, RPL7, RPL7L1, RPLP0, RPLP1, RPN2, RPRD2, RPS11, RPS12, RPS6KB1, RPUSD2, RPUSD3, RRAS, RSBN1, RTL5, RTN4R, RUBCNL, RUNX1T1, RUNX2, RWDD1, RXRA, S100Z, SAE1, SAMD4B,
SARS2, SASH1, SATB1, SCHIP1, SCN5A, SCP2, SCUBE2, SCYL3, SDCBP, SDCCAG8, SDHD, SEC23IP, SELENOH, SELENOP, SEMA3A, SEMA3C, SEMA4B, SEMA4F, SERINC5, SERPIND1, SERTM2, SESN1, SESN2, SESTD1, SETD7,
SETDB2, SF3B5, SFRP5, SFXN5, SGCB, SGPL1, SH2B1, SH2D5, SH3BGR, SH3BP4, SH3RF2, SHB, SHC1, SIRT2, SIRT4, SKA2, SKIDA1, SLC12A7, SLC12A8, SLC16A1, SLC16A7, SLC22A13, SLC25A11, SLC25A37, SLC25A38,
SLC2A2, SLC2A8, SLC30A3, SLC34A2, SLC35A4, SLC35B4, SLC35E1, SLC36A4, SLC38A8, SLC39A1, SLC40A1, SLC46A3, SLC4A1AP, SLC4A2, SLC4A5, SLC5A1, SLC8A1, SLC9A1, SLMAP, SLX4IP, SMARCAL1, SMC3, SMG5, SMG7, SMIM10L2A,
SMIM10L2B, SMIM15, SNAP25, SNF8, SNRPD1, SNRPD3, SNX17, SORBS2, SORD, SORT1, SOS1, SP1, SPARC, SPAST, SPATC1L, SPECC1, SPEG, SPINK5, SPIRE1, SPOP, SPPL2A, SPPL3, SPRED1, SPRTN, SPSB4,
SRCAP, SREK1, SRGAP2, SRI, SRP54, SRRT, SRSF5, SSBP1, SSR2, SSR3, ST3GAL3, ST3GAL5, ST3GAL6, ST6GALNAC2, STARD10, STARD13, STARD4, STAT2, STAT3, STIM1, STK11IP, STK40, STRA6, STRIP1, STRN4,
SULF1, SUN1, SUPT7L, SVEP1, SVIL, SWSAP1, SYNPO2L, SYVN1, SZRD1, SZT2, TACC1, TACC2, TACO1, TAF11, TAF15, TAF1B, TAF6, TANC1, TARBP2, TBC1D19, TBC1D4, TBC1D8, TBC1D9B, TBCD, TBL1XR1,
TBX5, TCEAL8, TCEANC2, TCF3, TCP1, TCTN1, TDH, TEFM, TENM2, TENT5C, TESK2, TEX2, TFDP2, TFEB, TFPT, TGFBR2, THAP1, THG1L, TICRR, TIMM8B, TIMM9, TJP1, TLR5, TMCC2, TMCC3,
TMED1, TMEM102, TMEM108, TMEM109, TMEM144, TMEM200B, TMEM204, TMEM223, TMEM230, TMEM244, TMEM40, TMEM51, TMEM59, TMEM63B, TMEM63C, TMEM67, TMEM70, TMEM79, TMT1B, TNFAIP2, TNK2, TNNT2, TNPO3, TOM1L2, TOMM40,
TOP1MT, TP53, TP53BP1, TRA2A, TRAJ41, TRAJ50, TRIM11, TRIM35, TRIM5, TRIM55, TRIP10, TRMT11, TRPM7, TSACC, TSC1, TSC22D1, TSC22D4, TSG101, TSLIG3B, TSNAXIP1, TSPAN3, TSSK6, TSTD2, TTC1, TTC13,
TTC21A, TTC28, TTC32, TTF2, TTLL13, TTN, TUBD1, TUFM, TUT1, TXN, TXNIP, TXNL4B, UBAC2, UBB, UBE2S, UBLCP1, UBR1, UBR2, UBXN6, UFSP2, UGP2, UIMC1, ULK3, ULK4, UNC45B,
UPF2, UQCC6, UQCRC2, UQCRQ, URI1, USO1, USP41P, USP45, USP7, UTP15, UTP18, UTP3, UXS1, VAMP2, VAMP4, VARS2, VCPIP1, VGLL4, VIPAS39, VMA22, VMAC, VMP1, VPS13B, VPS25, VPS39,
VTA1, WASF1, WASF2, WDFY3, WDR24, WDR45, WDR6, WDR70, WDR74, WIPF2, WNT5A, WRAP53, WWP2, XPC, YAP1, YARS1, YIF1A, YJU2B, YKT6, YOD1, ZBED5, ZBTB17, ZBTB18, ZBTB4, ZBTB8B,
ZC3H11A, ZC3H15, ZCCHC2, ZCCHC8, ZDHHC4, ZDHHC7, ZFAND6, ZFHX3, ZFP36L1, ZFP90, ZFYVE1, ZFYVE16, ZFYVE26, ZFYVE27, ZMYM4, ZNF112, ZNF143, ZNF146, ZNF217, ZNF225, ZNF236, ZNF266, ZNF268, ZNF277, ZNF3,
ZNF345, ZNF346, ZNF408, ZNF443, ZNF45, ZNF48, ZNF486, ZNF503, ZNF565, ZNF608, ZNF613, ZNF614, ZNF622, ZNF672, ZNF678, ZNF687, ZNF688, ZNF763, ZNF764, ZNF773, ZNF785, ZNF79, ZNF790, ZNF827, ZNF862,
ZNF879, ZRANB2, ZRANB3, ZSCAN16, ZSCAN22

Transcription factor: NKX2-5 (NK2 homeobox 5)
